cellular response to resveratrol (GO:1904639)
Mus musculus, miEAA, GO Annotations mature

microRNAs (1):
mmu-miR-21a-5p
